# rRNA catabolic process

Organism: Homo sapiens
Source: Harmonizome dataset GO Biological Process Annotations 2023
Set type: biological process
Association: gene-biological process associations from curated gene annotations
Measurement: association by literature curation

The chemical reactions and pathways resulting in the breakdown of rRNA, ribosomal RNA, a structural constituent of ribosomes. (Gene Ontology, GO_0016075)

Genes (20):
- DEDD2 (death effector domain containing 2)
- DIS3 (DIS3 exosome endoribonuclease and 3'-5' exoribonuclease)
- DIS3L (DIS3 like exosome 3'-5' exoribonuclease)
- ERN2 (endoplasmic reticulum to nucleus signaling 2)
- EXOSC10 (exosome component 10)
- EXOSC2 (exosome component 2)
- EXOSC3 (exosome component 3)
- EXOSC4 (exosome component 4)
- EXOSC5 (exosome component 5)
- EXOSC6 (exosome component 6)
- EXOSC7 (exosome component 7)
- EXOSC8 (exosome component 8)
- EXOSC9 (exosome component 9)
- PELO (pelota mRNA surveillance and ribosome rescue factor)
- SLFN12 (schlafen family member 12)
- SLFN13 (schlafen family member 13)
- SLFN14 (schlafen family member 14)
- TRIR (telomerase RNA component interacting RNase)
- XRN1 (5'-3' exoribonuclease 1)
- ZCCHC7 (zinc finger CCHC-type containing 7)

Link: http://amigo.geneontology.org/amigo/term/GO_0016075
